Disease: corneal edema
Species: Homo sapiens
Database: Alliance of Genome Resources disease annotations
Description: An excessive amount of fluid in the cornea due to damage of the epithelium or endothelium causing decreased visual acuity.
Identifier: DOID:11030
Synonyms: corneal edemas; corneal oedema
Parent terms: is a corneal disease
Evidence codes: IEP expression pattern

Associated genes (1):
- IL1A (interleukin 1 alpha): marker, IEP PMID:7657553
